Gene list: gstp1
Organism: Homo sapiens
Source: Harmonizome dataset GeneRIF Biological Term Annotations
Set type: biological term
Association: gene-biological term associations from literature-supported statements describing functions of genes
Measurement: association by literature curation
glutathione S-transferase pi 1. Glutathione S-transferases (GSTs) are a family of enzymes that play an important role in detoxification by catalyzing the conjugation of many hydrophobic and electrophilic compounds with reduced glutathione. Based on their biochemical, immunologic, and structural properties, the soluble GSTs are categorized into 4 main classes: alpha, mu, pi, and theta. This GST family member is a polymorphic gene encoding active, functionally different GSTP1 variant proteins that are thought to function in xenobiotic metabolism and play a role in susceptibility to cancer, and other diseases. [provided by RefSeq, Jul 2008] (NCBI Entrez Gene Database, 2950)

Genes (93):
- ABCB1 (ATP binding cassette subfamily B member 1)
- ABCC2 (ATP binding cassette subfamily C member 2)
- ABCC3 (ATP binding cassette subfamily C member 3)
- ABCC4 (ATP binding cassette subfamily C member 4 (PEL blood group))
- AHR (aryl hydrocarbon receptor)
- ALDH2 (aldehyde dehydrogenase 2 family member)
- APC (APC regulator of Wnt signaling pathway)
- APOE (apolipoprotein E)
- ATM (ATM serine/threonine kinase)
- BNIP3 (BCL2 interacting protein 3)
- BRCA1 (BRCA1 DNA repair associated)
- CBR3 (carbonyl reductase 3)
- CCL2 (C-C motif chemokine ligand 2)
- CDH1 (cadherin 1)
- CDH3 (cadherin 3)
- CDKN2A (cyclin dependent kinase inhibitor 2A)
- CHEK2 (checkpoint kinase 2)
- CXCR4 (C-X-C motif chemokine receptor 4)
- CYBA (cytochrome b-245 alpha chain)
- CYP17A1 (cytochrome P450 family 17 subfamily A member 1)
- CYP19A1 (cytochrome P450 family 19 subfamily A member 1)
- CYP1A1 (cytochrome P450 family 1 subfamily A member 1)
- CYP1B1 (cytochrome P450 family 1 subfamily B member 1)
- CYP2A6 (cytochrome P450 family 2 subfamily A member 6)
- CYP2B6 (cytochrome P450 family 2 subfamily B member 6)
- CYP2D6 (cytochrome P450 family 2 subfamily D member 6 (gene/pseudogene))
- CYP2E1 (cytochrome P450 family 2 subfamily E member 1)
- CYP3A4 (cytochrome P450 family 3 subfamily A member 4)
- DAPK1 (death associated protein kinase 1)
- EGFR (epidermal growth factor receptor)
- EPHB2 (EPH receptor B2)
- EPHX1 (epoxide hydrolase 1)
- ERCC1 (ERCC excision repair 1, endonuclease non-catalytic subunit)
- ERCC2 (ERCC excision repair 2, TFIIH core complex helicase subunit)
- ESR1 (estrogen receptor 1)
- ESR2 (estrogen receptor 2)
- FBXW7 (F-box and WD repeat domain containing 7)
- FOLH1 (folate hydrolase 1)
- FOXC1 (forkhead box C1)
- GCLC (glutamate-cysteine ligase catalytic subunit)
- GLO1 (glyoxalase I)
- GPX2 (glutathione peroxidase 2)
- GSPT1 (G1 to S phase transition 1)
- GSTA1 (glutathione S-transferase alpha 1)
- GSTCD (glutathione S-transferase C-terminal domain containing)
- GSTM1 (glutathione S-transferase mu 1)
- GSTM3 (glutathione S-transferase mu 3)
- GSTP1 (glutathione S-transferase pi 1)
- GSTT1 (glutathione S-transferase theta 1)
- GSTZ1 (glutathione S-transferase zeta 1)
- HIF1A (hypoxia inducible factor 1 subunit alpha)
- HMOX1 (heme oxygenase 1)
- IFNGR1 (interferon gamma receptor 1)
- IGF2 (insulin like growth factor 2)
- IL10 (interleukin 10)
- IL1B (interleukin 1 beta)
- LPL (lipoprotein lipase)
- MAPK1 (mitogen-activated protein kinase 1)
- MAPK3 (mitogen-activated protein kinase 3)
- MGMT (O-6-methylguanine-DNA methyltransferase)
- MLH1 (mutL homolog 1)
- MPO (myeloperoxidase)
- MTHFR (methylenetetrahydrofolate reductase)
- MVP (major vault protein)
- MYCN (MYCN proto-oncogene, bHLH transcription factor)
- NAT1 (N-acetyltransferase 1)
- NAT2 (N-acetyltransferase 2)
- NFE2L2 (NFE2 like bZIP transcription factor 2)
- NOS3 (nitric oxide synthase 3)
- NQO1 (NAD(P)H quinone dehydrogenase 1)
- NRIP1 (nuclear receptor interacting protein 1)
- OGG1 (8-oxoguanine DNA glycosylase)
- PGR (progesterone receptor)
- PON1 (paraoxonase 1)
- PPP2R2B (protein phosphatase 2 regulatory subunit Bbeta)
- PTEN (phosphatase and tensin homolog)
- PTGS2 (prostaglandin-endoperoxide synthase 2)
- RARB (retinoic acid receptor beta)
- RASSF1 (Ras association domain family member 1)
- SLC29A2 (solute carrier family 29 member 2)
- SLC6A3 (solute carrier family 6 member 3)
- SOD2 (superoxide dismutase 2)
- SOD3 (superoxide dismutase 3)
- SULT1A1 (sulfotransferase family 1A member 1)
- TERT (telomerase reverse transcriptase)
- TGFB1 (transforming growth factor beta 1)
- TNF (tumor necrosis factor)
- TP53 (tumor protein p53)
- TXN (thioredoxin)
- TYMS (thymidylate synthetase)
- UGT1A1 (UDP glucuronosyltransferase family 1 member A1)
- XRCC1 (X-ray repair cross complementing 1)
- XRCC3 (X-ray repair cross complementing 3)
